abnormal podocyte morphology
Mus musculus, Mouse Genome Informatics, Mammalian Phenotype annotations of single-gene genotypes

any structural anomaly of a modified epithelial cell of the visceral layer of the Bowman capsule in the renal corpuscle; it has a small perikaryon and a number of primary and secondary foot processes that interdigitate with those of other podocytes and are attached to the outer surface of the glomerular capillary basement membrane

Identifier: MP:0005326
Synonyms: abnormal glomerular epithelial cells; abnormal podocytes; abnormal visceral epithelial cell
Parent terms: is a abnormal glomerular capsule visceral layer morphology
Child terms with annotated genes: abnormal podocyte foot process morphology (56); abnormal podocyte slit junction morphology (18); decreased podocyte number (9); podocyte microvillus transformation (8); podocyte hypertrophy (7)

Genes whose perturbation gives this phenotype (39):
- Wt1 (WT1 transcription factor): Wt1<tm1.1Lahe>/Wt1<+> PMID:19797313
- Lmx1b (LIM homeobox transcription factor 1 beta): Lmx1b<tm1Rjo>/Lmx1b<tm1Rjo> PMID:11956245; Lmx1b<tm1Rjo>/Lmx1b<tm1Rjo> PMID:11956244; Lmx1b<Icst>/Lmx1b<Icst> PMID:24809698
- Grm1 (glutamate receptor, metabotropic 1): Grm1<crv4>/Grm1<crv4> PMID:21356376; Grm1<crv4>/Grm1<+> PMID:21356376
- Naglu (alpha-N-acetylglucosaminidase (Sanfilippo disease IIIB)): Naglu<tm1Efn>/Naglu<tm1Efn> PMID:10588735
- Pik3c2a (phosphatidylinositol-4-phosphate 3-kinase catalytic subunit type 2 alpha): Pik3c2a<Gt(OST288105)Lex>/Pik3c2a<Gt(OST288105)Lex> PMID:20974805
- Col17a1 (collagen, type XVII, alpha 1): Col17a1<tm1Tiin>/Col17a1<tm1Tiin> PMID:22457199
- Lrrc55 (leucine rich repeat containing 55): Lrrc55<em3Gpt>/Lrrc55<em3Gpt> PMID:33346797
- Nphs2 (nephrosis 2, podocin): Nphs2<tm1Antc>/Nphs2<tm1Antc> PMID:14701729; Nphs2<tm2.1Antc>/Nphs2<tm2.1Antc> PMID:18288100
- Ccr2 (C-C motif chemokine receptor 2): Ccr2<tm1.1(CCR2)Rodb>/Ccr2<tm1.1(CCR2)Rodb> PMID:23986513
- Crim1 (cysteine rich transmembrane BMP regulator 1): Crim1<Gt(KST264)Byg>/Crim1<Gt(KST264)Byg> PMID:17460146
- Gne (glucosamine (UDP-N-acetyl)-2-epimerase/N-acetylmannosamine kinase): Gne<tm1Dar>/Gne<tm1Dar> PMID:17549255
- Ppt1 (palmitoyl-protein thioesterase 1): Ppt1<tm1Aj>/Ppt1<tm1Aj> PMID:15649713
- Itga3 (integrin alpha 3): Itga3<tm1Jak>/Itga3<tm1Jak> PMID:8951069
- Cd151 (CD151 antigen): Cd151<tm1Lka>/Cd151<tm1Lka> PMID:18787104
- Mafb (MAF bZIP transcription factor B): Mafb<em1Hts>/Mafb<em1Hts> PMID:29779709
- Lepr (leptin receptor): Lepr<db>/Lepr<db> PMID:36863097
- Ptpro (protein tyrosine phosphatase receptor type O): Ptpro<tm1Wig>/Ptpro<tm1Wig> PMID:11086029
- Col4a3 (collagen, type IV, alpha 3): Col4a3<tm1Dec>/Col4a3<tm1Dec> PMID:8956999
- Clec2h (C-type lectin domain family 2, member h): Clec2h<tm1.1Apma>/Clec2h<tm1.1Apma> PMID:35318366
- Gdnf (glial cell line derived neurotrophic factor): Gdnf<tm1Lmgd>/Gdnf<+> PMID:20943767
- Notch2 (notch 2): Notch2<tm1Grid>/Notch2<tm1Grid> PMID:11171333
- Cd55 (CD55 molecule, decay accelerating factor for complement): Cd55<tm1Mme>/Cd55<tm1Mme> PMID:12003997
- Hprt1 (hypoxanthine phosphoribosyltransferase 1): Hprt1<tm1(Nphs1-CMIP)Dsah>/Hprt1<+> PMID:20484117
- Bcl2 (B cell leukemia/lymphoma 2): Bcl2<tm1Dlo>/Bcl2<tm1Dlo> PMID:9794553
- Tnfaip2 (tumor necrosis factor, alpha-induced protein 2): Tnfaip2<tm1.1Ohno>/Tnfaip2<tm1.1Ohno> PMID:33722931
- Actn4 (actinin alpha 4): Actn4<tm1.1Mrpk>/Actn4<tm1.1Mrpk> PMID:15208719
- Rhpn1 (rhophilin, Rho GTPase binding protein 1): Rhpn1<tm1Ktry>/Rhpn1<tm1Ktry> PMID:25071083
- Arhgdia (Rho GDP dissociation inhibitor alpha): Arhgdia<tm1Ytk>/Arhgdia<tm1Ytk> PMID:10498891
- Rrm2b (ribonucleotide reductase M2 B (TP53 inducible)): Rrm2b<Gt(OST85254)Lex>/Rrm2b<Gt(OST85254)Lex> PMID:15723268
- Lama5 (laminin, alpha 5): Lama5<tm1Jhm>/Lama5<tm1Jhm> PMID:10625553
- Kcnma1 (potassium large conductance calcium-activated channel, subfamily M, alpha member 1): Kcnma1<em3Gpt>/Kcnma1<em3Gpt> PMID:33346797
- Magi2 (membrane associated guanylate kinase, WW and PDZ domain containing 2): Magi2<tm1Key>/Magi2<tm1Key> PMID:25271328
- urehr1: urehr1/urehr1 PMID:17264314
- Foxc2 (forkhead box C2): Foxc2<tm1Miu>/Foxc2<tm1Miu> PMID:16498405
- Pdss2 (prenyl (solanesyl) diphosphate synthase, subunit 2): Pdss2<kd>/Pdss2<kd> PMID:23150520; Pdss2<kd>/Pdss2<kd> PMID:16120817
- Col4a1 (collagen, type IV, alpha 1): Col4a1<tm1.1Ics>/Col4a1<tm1.1Ics> PMID:26260163; Col4a1<tm1.1Ics>/Col4a1<+> PMID:26260163
- Tcf21 (transcription factor 21): Tcf21<tm1Jrt>/Tcf21<tm1Jrt> PMID:10572052
- Lep (leptin): Lep<ob>/Lep<ob> PMID:20634301
- Cd2ap (CD2-associated protein): Cd2ap<tm1Shaw>/Cd2ap<tm1Shaw> PMID:10514378; Cd2ap<tm1Shaw>/Cd2ap<+> PMID:12764198

Further genes annotated to more specific terms (32):
Pex13, Itsn2, Arfip2, Wtip, Gt(ROSA)26Sor, Fbln1, Podxl, Myo9a, Fat1, Stox1, Ccni, Ddr1, Clic5, Col18a1, Pdgfrb, Kirrel1, Col4a4, Gprc5a, Fas, Itga1, Gstk1, Bbs10, Ampd2, Col4a5, Myo1e,
Mpv17, Sgpl1, Myh9, Tal1, Lamb2, Adipoq, Nphs1
